Organism: Sus scrofa
Source: Gene Ontology annotations
Aspect: biological process
Evidence codes: IEA electronic annotation; ISS sequence or structural similarity

Genes annotated directly (3):
- GPR15LG (G protein-coupled receptor 15 ligand): involved in, ISS; IEA
- OVOL2 (ovo like zinc finger 2): involved in, IEA
- OVOL3 (ovo like zinc finger 3): involved in, IEA

Further genes annotated to more specific terms (14):
- CDH3 (cadherin 3)
- EXTL3 (exostosin like glycosyltransferase 3)
- FGF10 (fibroblast growth factor 10)
- FGF7 (fibroblast growth factor 7)
- FGFR2 (fibroblast growth factor receptor 2)
- KLF9 (KLF transcription factor 9)
- MDK (midkine)
- MED1 (mediator complex subunit 1)
- SNAI2 (snail family transcriptional repressor 2)
- STXBP4 (syntaxin binding protein 4)
- TGM1 (transglutaminase 1)
- TINCR (TINCR ubiquitin domain containing)
- VDR (vitamin D receptor)
- YAP1 (Yes1 associated transcriptional regulator)

GO term: regulation of keratinocyte proliferation
Any process that modulates the rate, frequency or extent of keratinocyte proliferation. Keratinocyte proliferation is the multiplication or reproduction of keratinocytes, resulting in the expansion of a cell population.
Identifier: GO:0010837
Parent terms: is a regulation of epithelial cell proliferation
Regulates: regulates keratinocyte proliferation
Child terms with annotated genes: positive regulation of keratinocyte proliferation (9); negative regulation of keratinocyte proliferation (5)
